positive regulation of myoblast proliferation (GO:2000288)
Mus musculus, miEAA, GO Annotations indirect mature

microRNAs (42):
- mmu-miR-466i-3p
- mmu-miR-669m-3p
- mmu-miR-486a-5p
- mmu-miR-680
- mmu-miR-155-5p
- mmu-miR-323-5p
- mmu-miR-324-3p
- mmu-miR-1a-3p
- mmu-miR-200a-3p
- mmu-miR-133a-3p
- mmu-miR-29a-3p
- mmu-miR-203-5p
- mmu-miR-362-5p
- mmu-miR-466d-3p
- mmu-miR-434-3p
- mmu-miR-466a-3p
- mmu-miR-329-3p
- mmu-miR-18a-5p
- mmu-miR-466q
- mmu-miR-381-3p
- mmu-miR-1192
- mmu-miR-467f
- mmu-miR-669f-3p
- mmu-miR-466e-3p
- mmu-miR-346-3p
- mmu-miR-206-3p
- mmu-miR-467g
- mmu-miR-185-5p
- mmu-miR-3065-5p
- mmu-miR-495-3p
- mmu-miR-29b-3p
- mmu-miR-3090-5p
- mmu-miR-690
- mmu-miR-539-3p
- mmu-miR-494-3p
- mmu-miR-9-5p
- mmu-miR-15a-5p
- mmu-miR-362-3p
- mmu-miR-466l-3p
- mmu-miR-425-5p
- mmu-miR-297b-3p
- mmu-miR-466n-3p
